Organism: Danio rerio
Source: Alliance of Genome Resources disease annotations
Evidence codes: IEA electronic annotation

Associated genes (2):
- adcy6b (adenylate cyclase 6b): implicated via orthology, IEA based on ADCY6 (Hsa)
- adcy6a (adenylate cyclase 6a): implicated via orthology, IEA based on ADCY6 (Hsa)

Disease: lethal congenital contracture syndrome 8
A lethal congenital contracture syndrome characterized by congenital distal joint contractures, reduced fetal movements, and severe motor paralysis leading to death early in the neonatal period that has material basis in homozygous or compound heterozygous mutation in the ADCY6 gene on chromosome 12q13.
Identifier: DOID:0061264
Synonyms: ADCY6-RELATED CONDITION; LCCS8
Parent terms: is a lethal congenital contracture syndrome
